Organism: Homo sapiens
Source: Gene Ontology annotations
Aspect: biological process
Evidence codes: IDA direct assay; IEA electronic annotation; IMP mutant phenotype; ISS sequence or structural similarity

Genes annotated directly (6):
- PRKD2 (protein kinase D2): involved in, IMP PMID:17077180
- LGALS3 (galectin 3): involved in, IDA PMID:8692888; IEA
- LGALS9B (galectin 9B): involved in, IEA
- LGALS9 (galectin 9): involved in, IEA
- JAK3 (Janus kinase 3): involved in, ISS
- LGALS9C (galectin 9C): involved in, IEA

Shown not to apply (1):
CD274

Further genes annotated to more specific terms (20):
ADAM8, ARG2, BBC3, BMP4, CCL5, CD274, FADD, IDO1, LGALS16, PERP, PIP, PRELID1, PRKCQ, PTCRA, RIPK3, RORC, ST3GAL1, TP53, TSC22D3, ZC3H8

GO term: regulation of T cell apoptotic process
Any process that modulates the occurrence or rate of T cell death by apoptotic process.
Identifier: GO:0070232
Synonyms: regulation of programmed cell death of T cells by apoptosis; regulation of T lymphocyte apoptosis; regulation of T-cell apoptosis; regulation of T-lymphocyte apoptosis
Parent terms: is a regulation of lymphocyte apoptotic process
Regulates: regulates T cell apoptotic process
Child terms with annotated genes: negative regulation of T cell apoptotic process (11); positive regulation of T cell apoptotic process (11); regulation of activation-induced cell death of T cells (3); regulation of activated T cell autonomous cell death (1); regulation of thymocyte apoptotic process (8); regulation of activated CD8-positive, alpha-beta T cell apoptotic process (3)
